# nuclear mRNA surveillance of spliceosomal pre-mRNA splicing

Organism: Mus musculus
Source: Gene Ontology annotations
Aspect: biological process
Evidence codes: IBA biological aspect of ancestor

The set of processes involved in identifying and degrading incorrectly spliced pre-mRNAs within the nucleus.

Genes annotated directly (2):
- Magoh (mago homolog, exon junction complex core component): involved in, IBA
- Magohb (mago homolog B, exon junction complex core component): involved in, IBA

Identifier: GO:0071030
Synonyms: nuclear mRNA quality control of incorrectly spliced pre-mRNA; nuclear RNA catabolic process of incorrectly spliced pre-mRNA
Parent terms: is a nuclear mRNA surveillance
